Organism: Homo sapiens
Source: Alliance of Genome Resources disease annotations
Evidence codes: IAGP association of genotype and phenotype; IEP expression pattern

Associated genes (2):
- FUT2 (fucosyltransferase 2 (H blood group)): implicated, IAGP PMID:35255492
- TLR3 (toll like receptor 3): marker, IEP PMID:38868379

Disease: critical COVID-19
A COVID-19 that is characterized by the criteria for acute respiratory distress syndrome (ARDS), sepsis, septic shock, or other conditions that would normally require the provision of life sustaining therapies such as mechanical ventilation (invasive or non-invasive) or vasopressor therapy.
Identifier: DOID:0081012
Synonyms: critical COVID19; critical SARS-CoV-2 infection
Parent terms: is a COVID-19
